Organism: Homo sapiens
Source: Enrichr library ENCODE Histone Modifications 2015
Set type: genes marked by a histone modification in a cell type, from ChIP-seq
Resource: http://genome.ucsc.edu/ENCODE/downloads.html

Genes (2000):
RAPGEF3 CEP72 WDR75 RNF139 CECR7 RAET1K GNS LOC728743 FAU TOP2B RWDD3 SCRN3 MCRS1 SEPTIN5 LOC100505681 ECD TMEM179B FOXC1 TMEM116 BANP CREBL2 CPLX2 MEAF6 CREG1 F2R
NKX6-1 RAMAC TIMM29 EIF3J TMEM250 EGFLAM ZNF846 IGFBP7 MYL9 M1AP FBN2 PHB1 REREP3 JAZF1 PCMTD1 HNRNPH2 TRPA1 LOC100294362 FBXO16 FMO5 CBLL1 TATDN1 LYST MTMR2 SETD4
NSMCE1 ARMH4 ATG10 SFXN2 ZCRB1 HINFP LRRC40 SYT15 XAB2 ADK RGS7BP LOC400657 EFCC1 THOC7 MED7 OXLD1 ZCCHC17 ABCB10 TBXT NUP214 CEP89 TFIP11 CES2 JMJD4 SPR
MAP4K3 UGDH SLC9A2 KIF16B ARFIP2 CCDC181 DAGLA LINC00339 TIMM10B NUP88 KLHL2 TTC28-AS1 SCNM1 SLC22A15 LGR5 LRRC8B GATA4 MRM3 TMCO4 LOC150776 SWT1 ST8SIA4 FANCB PUS7L MED8
MTF1 RPP25L GCGR WWC2-AS2 CLIP1 TLCD2 NFKBIZ SENP3-EIF4A1 DCAF17 TPM2 BSDC1 NYAP1 NME6 SLC25A53 ATP8A2 BRPF3 FREM3 FOXRED2 TMEM169 ZFPM2 ZNF467 SLC18B1 UPK3A PAX5 PSMC4
SIX1 CUTC GTF2H3 WDR59 PRKAB2 ZNF527 FLCN TMED4 GORAB LIPG MTMR10 DPH5 SLC6A4 ALG8 BMPER SLC46A2 SDHAP3 SUPV3L1 SCN9A B3GALNT2 LOC439949 SIDT2 MIR3190 HEYL B3GNT1
RALBP1 EXOC5 IFT70B VWA5B1 TCP1 ROPN1L MCM8 PKP2 SNX29 RPS6KB1 ZNF566 FSIP1 ACAD10 COPS2 PAPSS1 SLC26A2 NUFIP1 KRIT1 PCDHA13 AP3S1 PSME3 KCND1 PHOSPHO2-KLHL23 STT3A PSMA2
SERTAD3 ATG9A HAP1 SLC35F3 SNX14 PPM1M MRPL21 FRY MCEE ZNF77 ARHGAP26 MIR4787 CYB561 RPIA ZNF57 DFFB PRC1 EIF1AY ATRNL1 DPH6 SUPT3H MIMS1 LOC100506994 GSTM1 HSPA1L
PRORSD1P SLC66A1LP ZNF438 SLC35F4 PSMA7 NEK2 FUT9 DUSP10 LINC00471 ABHD11 RSPRY1 NGLY1 LOC100128398 SLC25A46 CEP78 PCYT1A PAX7 XPO5 FKBP3 RAB38 TNFAIP3 MYZAP LOC100507589 TMEM185B CLDN23
SH3PXD2A CALCOCO1 DDX51 SEZ6L PPP2R3B CLVS2 CA8 AP3B1 RBM34 MRM2 CEP55 ZNF687 CPSF4 FAM131C HYCC2 PLS1 NOL3 ENKD1 EFL1 DRC1 SPOCK2 ANXA4 FAM91A1 TAF5L TM9SF1
S1PR1 TUBE1 TMEM203 ELP4 PMPCA CTSO ZNF460 CENATAC ZDHHC16 LOC283143 KBTBD6 SOS1 WDFY3 PIGK CATSPERE SPATA4 VPS4B ATG12 SHPRH PDE6D ZNF174 MED1 JRK WWC1 TSLIG2
EFNB2 PRSS12 TECPR1 ELAVL2 PCDHGB6 GNRHR2 TRIM9 IFNAR1 ZFAND2B CXCL3 NLN CFAP144 UNC80 SMIM13 GOLGA8B DNAJC28 SLC25A5-AS1 ZNF470 PLA2R1 PCBP4 NEBL IDH3G DAD1 PHKA2 ENPP4
FAM201A NIPAL3 ZNF333 DNAAF8 GLA IQGAP2 FLJ43390 ENOX1 ZIM2 PEG10 TMEM62 VPS37C HEATR5B CHRNB4 YIPF2 POLR1H RPS25 PNMT WDR1 SNORA50C ZNF354C TMEM171 COQ5 ROMO1 HEXA-AS1
TEKT2 SLC27A6 PSME1 DNAJA1 WASHC5 LINC01530 IRX1 ERC1 TSHZ3 CEBPZ PPAT HMMR PWP1 R3HDM4 ABCD2 ZNF670-ZNF695 MPHOSPH10 ARAP1 MYO5A STK36 LOC678655 LOC100131067 DNAI4 MIS18A RGS5
RPS21 ZNF696 UBE2V1 KLHL18 ARL5C SPAG6 ENTPD3 DIDO1 TUT4 LOC257396 FAM149A WHAMMP3 SLC6A20 PNKD DPY19L2P2 MAP3K13 ULK3 LOC100507266 PCCA ZNF615 ILK SENP2 HEBP2 TMEM87A EEF1DP3
BST1 CCDC174 SPSB4 TM6SF1 SYDE2 BORCS7 RNF34 PRICKLE4 EXOSC7 ARL3 PGLS ZFP3 ARHGEF37 QKI CCDC63 TRAK2 ZDHHC5 ZNF565 ETFB DIPK1A RTTN GSTM4 SPAG8 GLIPR1L1 TRMT6
CXXC4 SEC23A CARD10 DNAJC10 PRIM2 WDR3 RIPOR2 ZC3H3 TAF3 RCSD1 HERC3 DDX50 LY75 CNOT6 OSMR KLC4 PHOSPHO2 PKN1 NDUFAF8 RICTOR ATP5PB SNX25 GAB1 USP4 RALGPS1
TTC23L ZNF300 EGR1 SUV39H1 ENTPD7 ZNF670 CAMK2G SLC34A2 RBM42 VWA8 MPZL3 ADORA2A-AS1 PHAF1 RAB3IL1 LOC441177 MARCHF4 CFAP44 TUBG1 USE1 NCR3LG1 PTCHD4 RASSF5 PCNX3 TBX1 DSCAM
CXCL2 FAM174B CIMIP5 KCNIP4 FOXC2 KCTD13 GCN1 BORCS7-ASMT FMC1 CHST13 PSMG1 PPHLN1 ZNF488 RPL23AP7 VAV3 LNPEP LOC648809 PXMP4 SAP30BP CETN3 SLC4A11 PCSK2 TIGD4 CDK11A RHCG
CHRAC1 PEX12 LOC389458 TRIL VSIR CC2D2A NVL CXCL1 LLPH KANK1 CHMP1A GNG8 RARS2 LOC440288 ZNF785 FES DRAM2 PREPL CEP44 ORMDL1 ZNF266 CASTOR3P LPIN3 ENDOV RIMKLA
ADRA1B PCED1A SMIM43 LOC645513 LOC100131434 DLG3 TMPPE WDR5 CAPRIN2 TICAM1 CENPH PPP4R3B GCC2 WASL AQP5 AKT1S1 EFHD1 DESI1 PRDM16 CCDC62 NEDD4 DEMA1 LOC100506409 HIF3A MTIF2
CFAP97 KCNA5 RNF166 JMJD6 CPLANE1 RAD51AP2 VPS16 COL25A1 TDG ARHGAP42 WDR45 SPATA33 CEP83 MED29 TP53INP2 EREG CDKN2AIP INSRR FLYWCH2 ATF4 FCF1 ZNF79 FN3K NCAPH U2AF1L4
MIS12 CFAP90 URGCP NECAB1 NKAIN4 AKAP10 ZNF815P TFAP2A CNTNAP5 IGHMBP2 ACADSB POLQ ZSCAN25 GID8 MIR34B MIR423 ZNF717 MIR1181 MIR219A2 PLCXD3 C12orf60 PAMR1 USP2 TLR5 TTLL6
RFWD3 CMSS1 HSP90AA1 UFL1 CBLB RCE1 FN1 MFAP3 ALG2 MIR4710 USP3 IDH3A RNASEH1-DT RABL2A EIF4B LSM3 SMIM26 PARPBP SFXN4 FBXO45 TIMM10 DDX11L2 SLC12A9 COMMD3-BMI1 EFCAB7
FUT2BP ZNF791 GPN3 NIPSNAP3B NUDT1 IRF6 TSPYL4 IL10RA CEP43 NONO RALGAPA2 TCP11L2 MORN2 GABRG3 RECQL4 AIG1 ARMC3 WDR20 FAM50B ATP5ME PRDM1 TSPEAR GRIA2 TMEM120A CLDN11
TP53TG1 GADL1 RPA1 DHPS HERPUD2 ZNF620 BPGM IGFBP6 PLCB1 FAM131B CCDC28A LOC100128252 CEP104 RAB11FIP2 NPY4R PPP2R5D ZNF783 ZER1 EMC2 PEMT TACR3 MAP4K2 ERLEC1 ZNF528 VAMP1
COPS4 SCNN1B RAPGEF5 CDC37 MIR3665 ARHGEF12 LRRC4B PHF24 P2RX6 ANAPC1 GPS1 AP5B1 SOWAHC PCDHB15 TCAIM TAF10 ZBTB8B TTC13 SLC25A39 MRPL50 LOC386758 H2AC25 CLMP KRAS LOC253039
RGPD5 ASB1 GCOM1 MIR3184 POLR3K KCTD10 CEP192 DHCR7 RHOD FASTKD4 PNO1 TRAPPC2B RNASET2 ARFRP1 LOC100131060 HINT2 SSH1 SMG7-AS1 IDUA RXFP3 ST13 GLOD4 CYP4V2 SPAG4 RASSF6
HMGB1 GTF2H1 PDCD10 SNORD54 SLC46A3 MYRIP SCGN GLUD2 ZNF302 GSEC TMEM205 LTBP3 DHRS1 KRT7 RPAP1 ADRA2C MORN1 TTK PCSK4 LOC646851 RECQL LRBA CAMKMT TEX9 GLMN
COX5B ABHD12B SEC24C DNAJC24 BTBD10 TNRC18 HEXIM2 FAM90A1 TWIST2 PIAS2 MANBAL TEX10 ABHD5 DHRS4 UBAC2-AS1 NT5C1A SLC5A6 PORCN PDE8B ACAD9 ZNF740 LOC401022 MNS1 DNAJA3 ZNF433
FLT3 COQ9 POLR3C PDK4 TESK1 LOC254100 SMARCD3 MGC72080 SUPT4H1 NKX2-1 TST LOC100130581 MGAT2 PCDHA7 ATP23 EIF2S1 CHAC1 TGM2 KCNB2 NIT2 NAA60 LOC100506083 IFT52 LASP1 JOSD1
IFNLR1 IQSEC3 RAB24 FUBP3 DEPDC5 CSTF1 HSF1 WDR83 LINC00954 PRSS35 MRPL49 CFAP276 DIXDC1 TRAPPC11 HEXA POLD4 MT1L EXOSC3 CCDC122 ING2 NDUFS8 ADA NUP188 APIP INPP4B
TRAPPC13 GPR162 SOS2 MRPL9 ARHGAP4 CCDC136 TSG101 ZHX2 DDX54 TMEM61 CMPK2 HTR7 APEX2 CPVL MRPS12 SAP30 ZNF568 DMRT1 GATD1 HNRNPUL2-BSCL2 CIAO1 CDK2 MMP23B STAM KCTD7
ADPRM DMAC2L NPM2 GATC MAPKAPK3 PTRH1 MTHFSD TMTC2 POMZP3 THOC5 FNDC4 VCPIP1 ADAMTSL3 DZANK1 ANKRD34A CKS1B THAP2 CELSR2 CDIN1 PRKCH CNPY4 H2AC20 ZNF420 NFE2L1 SKIC8
THBS4 PSMC5 LOC286189 MAPK13 ZSCAN22 BRF1 PMVK AARD NTRK3 DAP3 KCTD21 ARVCF SLC35E2A BTD SIRT5 DHRS4L1 CTNS DCHS1 ERMARD FBXO25 ST3GAL4 CRYL1 SNX17 SHKBP1 LOC391322
LOC100134713 ZNF142 DIRAS3 AHDC1 ZNF774 UBE2G2 GYS1 LOC400456 NDUFAF1 LOC643201 TMEM37 KCNMA1 POMT2 NPHS2 FANCA DPYD FAM149B1 VPS50 CLCN4 SGF29 CELSR3 UBXN2A LZTR1 TMEM150A DHX35
PPCS SLC9A5 PHYHIPL DRC8 GPATCH11 HMX2 LINC00862 NOL8 KIAA1586 CCS NAT9 CHCHD5 LYPD5 GPR26 NELFB DRD1 PATL1 PLBD1 PRXL2C BRIX1 ZMYND10 SOX14 SAMM50 GUSBP5 DNMT3A
ITGB3BP ZNF577 TBC1D22A AKIRIN2-AS1 STMND1 WASHC2A ATP1B1 TOLLIP ZNF782 RASSF10 CPEB1 MRPL39 TBX3 C1orf220 ELOB CKAP4 IFT56 DPY19L4 THAP7-AS1 ABCC4 RNF25 CCDC124 NOL7 MYL6B PCDHAC1
KAT2B PTPN23 DELE1 EIF2B5 CARINH TROAP AP5S1 PHF2 CDC25C ZNF879 LOC283731 POLD2 ANKMY2 HOOK3 MPV17 GOLGA5 LOC100287015 LINC00336 CBY1 PLCXD1 HS1BP3 RBBP5 SDF2 ZNF141 PITX3
PPP2R3C ZXDA GLRA3 FMNL1 BABAM2 PCOTH FAM135A ZNF324 RDH13 AXIN1 ZSCAN30 TRIM32 KCNC4 FIG4 CSPG4 UNC5A PRELID1 PEX11A SPIN2B NSUN3 UBN2 ASTE1 PIP5KL1 MPI ANAPC13
LRRTM1 RAP1GAP SNORD75 CCDC157 MRPL55 VPS33A MAP3K5 RFK GLB1L3 PPP1R9B ANO4 TMEM25 ULBP2 TSPO BICC1 CD99L2 ASB16-AS1 CENPK ABHD18 GLT8D2 BOLA3-DT TTC38 CLSTN1 B3GALT4 SDHAP1
RHOBTB1 COX11 RNASEH1 DCAF11 GSTZ1 DMAP1 SEC22C RELL2 ZPR1 LOC255512 LTAP1 PCBD2 URB1 ANKRD37 SASS6 ZNF202 SKP2 ANKDD1A EXOC3-AS1 PLA2G15 CDHR1 CAP1 SHE LOC100131366 AKAP9
CDK11B GNPTG KAT6B SCN3B THYN1 BPNT1 ENSA SNORA14B SLC39A13 SUMO3 EPHA4 RAMP2 STXBP6 HEATR1 TDRD3 ANKRD13D HACL1 ZDHHC6 GPAM RAVER1 APBB3 INTS14 GRK3 SUGP2 TIRAP
TGFB1I1 HYI ABTB1 VCF2 SMARCE1 NCK2 LIMA1 ABLIM2 OAS3 ADGRV1 USP51 SQOR FZD4 DNAAF11 RASAL1 DPY19L2P4 ZNF697 GRIN3B COA6 NFIA ZNF829 SGTB PIEZO1 CXCR4 RPP40
PEG3 COBLL1 ALOX15 NFATC2 UBR4 DYNC2I1 UBE2D4 SLC10A7 C18ORF21 LHFPL4 ACY1 FBXO39 DAW1 LY75-CD302 PLAAT5 EME1 PRTFDC1 ZSCAN2 ZNF133 ZNF271P NTN3 DNAI3 MOAP1 CCNA1 NRROS
CRIP3 CCKBR TSHR RHBDL3 MRGBP WBP11 PPFIA1 LRRC71 FOXI2 WDR89 LOC643770 TPGS1 COL5A3 LETM1 SMTN MIR375 CCNI2 POLDIP2 UBFD1 SZT2 PTPN5 MFSD6 METTL25B PRDX5 CWC15
MFAP3L RWDD4 TCIRG1 BRD9 MIR636 RBP4 LINC02872 THAP4 VPS11 RPAP2 HPS5 NOL6 SAMD14 GMCL1 HELQ MDK PARK7 CYP24A1 SATB2 GATA2 SNAI1 DIRAS2 GPRASP3 PAICS CASP9
USP20 ERCC1 RAP2B TYW1 STAG3L4 SHOX2 RGPD2 LOC283481 ZRANB3 COMMD3 CSMD3 LRRK2 RAB25 NFS1 AMZ2 PTCD2 RASSF8 ZNF432 RPS5 SCYL2 ACO1 CCDC15 WIF1 ACOT7 NDUFA13
DCHS2 MTFR2 LOC158572 KCNK6 PDSS2 CCDC85B FIGN ZSCAN31 H2AC15 MRPS2 NMU PTPDC1 PPP1R3D STX4 CFAP221 RBM4B APAF1 KIAA0513 ZNF547 MANEA PLOD1 TMEM9B MOCOS HMX1 BTBD7
THSD1P1 UBXN10 POLR3GL PDCL3 NCAPD3 TRMT11 MRPS16 KCNT2 HEATR6 CFAP36 NDUFB3 PDE1C ATG2B OTULIN DDX60L ADAM17 TMEM60 DCUN1D2 ZNF510 SNORD46 MICAL2 LOC400548 TMEM219 RIMS1 RNF138P1
PROCA1 RBP1 PIK3R2 HARS2 SSTR4 LOC100507466 CXXC1 TAOK1 DNAAF4-CCPG1 DNAJB11 BPHL INO80 ZFTRAF1 SLC26A6 KPTN SLC26A8 EPSTI1 MITF STEAP4 GXYLT2 ZNF614 GPS2 PPP1R42 SETD6 TBC1D9
SNORD2 PAK1IP1 RASSF3 CHCHD6 EML5 BCAS2 PEX1 MFSD1 LY6H WDR77 ZNHIT1 FBXO17 ATP5MK SEPTIN3 SGMS1 DPY19L2 POLE4 REXO4 TMEM53 LOC646762 MRPL2 ERAL1 MAN2B1 SP110 CORO1B
TSLIG3A PYGO2 SCO1 LOC100132707 MZT1 TBL3 ZNF18 SNX32 BMP2 CMYA5 SPMIP5 CCDC13 FBXO32 ZFTA FAM174A PTGER3 CAMTA2 CERK KAZALD1 CDC42BPG LOC441601 CTDNEP1 SUSD4 HNRNPUL2 HASPIN
BNC2 PPIL6 PHKA1 HDAC9 MIR3621 GPR173 LOC100505715 PCIF1 FAHD2A JOSD2 ASPSCR1 TPR MIXL1 BOLA3 CKMT2 FSD1 ST8SIA6 SCRT2 AP5Z1 RNF217-AS1 PPFIBP2 MIR1469 ILDR1 KLK8 MLNR
PILRB SREK1IP1 MIR129-2 TMEM117 ZNF573 KIF9 FNIP2 GNAO1 JPH4 MRPL43 SPAG17 RBM10 PXYLP1 CYP39A1 COMMD10 SNORD12 TYW3 NSMCE2 BIRC2 SUPT6H SH2B1 ADAMTSL5 FAM229B ZNF540 NCCRP1
MIER1 MAP2K7 TMEM121B CENPQ PPP2R5B ITGB1BP1 GFM2 SEMA3B ANKK1 THRB NOP9 NUP133 DIP2A PYCR1 PGM2L1 CPSF7 MZT2B ECT2L RETSAT QRSL1 FAM81A SPIRE1 FOXE1 MTERF4 ARSD
DHX38 EPN3 KREMEN2 GTSE1-DT SLC5A7 PAK6-AS1 BEND5 CAMLG GDAP2 DYRK3 WAPL CNTFR CCDC121 PRUNE2 SLC6A11 ANKS3 ARSK SRSF11 GOT1 MATN3 CPEB4 CDH2 ERICH6 ADAM33 MYNN
C1orf174 IL1RAPL1 DGCR6L LOC100130855 PCYOX1 FEV C19orf44 MIR4734 TMEM107 EXOSC2 NDUFB9 LOC388630 DNAJC19 NANP THADA IBTK CCNL2 TUBB2A TGFBRAP1 LSM1 HADHB P2RY2 ADAM23 ACVR1 ADH5
LIMCH1 TWNK CAMK2B COL22A1 SLC25A45 VAMP4 DKK2 MMUT CEP162 ABAT ZNF653 GTSE1 ZNF585B ATP5F1C TMEM128 SMURF1 ACOT8 CYP2J2 MYD88 RPP38-DT PEX13 CYB561D2 CCDC57 AP3M1 POLH
RWDD2A BNIP3 LRRC14 SETD2 DCDC1 ZNF594 SPA17 FKRP AQP3 OLFML2B PRPF4 ZNF677 STRADB LOC100132774 IRS4 ENO4 DOCK7 ZNF780B TAX1BP3 ERP44 VIRMA IFIH1 CNOT9 ANKRD63 FAAP100
CASK STK16 PDE3A UBAP2L NECAP1 TSPAN4 SP3 PPIL3 ACOX1 GPR83 TMEM151A SLIRP-OT1 CARD8-AS1 PLOD3 PRKRA CDT1 RTL4 SNRNP200 DNAJC13 FBXW2 KLF14 DPP7 ORC2 AREL1 PITPNC1
H2AC13 MIR4687 TIMM44 MTRF1L CFAP119 SLC16A13 TBC1D1 SLX4 NMT1 RIPK2 MTARC2 SLC17A5 KCNH3 MIR3936HG PIK3R5 SARNP IZUMO1 LOC400891 FBXO4 MBD5 RSPH4A EMBP1 SMIM20 CARMIL1 DENND6B
LOC389033 GGA1 LRRC41 TTC3 MRPS7 YRDC TRIM45 CLDN3 CUL9 APCDD1L TIMM8B CIAO2B LMTK1 EMC7 NAA15 MATCAP1 DNAJC6 GSTO2 ZDHHC3 ACTC1 CROT RARRES1 FAM114A2 NTSR1 EVA1C
ISM2 AMIGO1 LINC00092 AIFM1 CDK8 MKLN1 LOC645212 MNX1-AS1 FAM167A NUCB2 TMEM229B PTCH2 ZNF793 SPCS1 OXSR1 ADAMTSL1 UBL5 ALOX5 TRIP13 FARSB CARMIL3 ZNF559-ZNF177 GALNT5 LOC100130987 FBXO38
DNAH7 LOC100287944 MRNIP ASXL1 PEX3 FGF22 ARL6 MAP2K5 PMS2 COXFA4L3 LOC100288428 LYRM2 EDEM3 BBS9 NUF2 ACAN HLX GRAMD1A INSM2 NIPAL1 EDEM2 MRPL27 ITFG1 USP53 TRAF3IP2-AS1
RASGRP2 MTFR1 GNG4 CD2BP2 MSH3 MIR3191 NEMP2 TMEM132E TMEM54 HLCS MTG2 SENP3 PHOSPHO1 CABCOCO1 TIGD6 NUP85 LOC401980 RNF135 LRRK1 LYSET CD274 TP53INP1 PRKCQ UACA LMOD1
SPEG C11orf71 LPAR3 C1orf87 HSPA13 SPATC1L ERCC6 PTPN18 COX4I1 DXO RNU6ATAC SLC25A11 ERP29 RNLS SAXO2 PLEKHG3 MGC16275 SCAND2P TMTC3 PCDHB1 CISH ZFP69 NARS2 ERLIN1 RUSC1-AS1
LOC100506939 ABCA5 PRDM10-DT RNF181 FRMPD1 POLR2I SLC30A2 COPB2 TYK2 SLIT1 RIDA ZFP30 BLVRA KIF12 SYNGR3 B3GNT3 ARAP2 EMC8 MFSD11 RTN4IP1 GFUS ESRP2 EPN1 LOC375190 CCT7
LOC338758 LOC96610 STK32C CSGALNACT2 COL9A3 CAPS2 RAD1 ZNF248 IRX6 MTMR7 ACVR2A SFT2D1 LZTS3 TSPAN2 NME4 LOC200726 KCNJ11 SLC35A2 BLM ZNF382 DMRT3 BUB1 LOC100499227 INTS13 OFD1
RBM18 TRPT1 GTF3C2 RUSF1 FNDC11 DOLK ARHGAP23 B3GNT9 SIRAL1 CWC25 NDUFA10 RND2 MET TTLL7 TBX20 DCTN6 DAPK2 EIF5A DCAF16 MIR9-2 ITGB1 EIF2B4 BICD2 SKAP2 CABP7
STPG2 TMEM147 BCAS3 ACP7 MRPL46 NSL1 ASPHD2 WASHC2C LRRC1 SBF2 MBOAT1 SP1 ZNF613 DNAJB5 MANSC1 ITPR2 TGIF2-RAB5IF TRHDE AIDA DACH1 CIRSR SBK2 GLDC RPAIN PON2
SLC38A12 NUDT2 CDH11 ABCB8 OPHN1 COG8 TMEM72-AS1 CHRDL1 FABP5P3 CMTM8 CRB2 RAB27B SLC31A1 ERBIN SLFN13 GLI4 MIR212 TOX4 MIAT ABHD1 FIBCD1 IDH3B CPSF2 MRPL32 DNAJC22
VSTM2L SYVN1 YY1AP1 ORC3 NBEAL2 WDR83OS ILF2 TMEM230 GPX1 SHC4 TCERG1L ARMC6 BTBD6 DPM1 MBTD1 EHHADH OTOP3 TATDN3 LMBRD2 SLC25A27 LOC392232 AHCTF1 KDELR3 LYSMD1 CFAP95
C6orf52 LOC439994 PIK3CA RIMOC1 SLK WDR73 FAM111A ACTMAP TNRC6B HERC1 ABHD14B LOC100131496 DEDD SUCLG2 DUSP18 SYK PAN2 HELB NOP53 RUNDC3B AK9 ADAT2 MT1M WFDC1 IMPDH1
NBR1 SNED1 BRAP VTI1A CALR3 KIF19 C11ORF48 FRMPD4 KCNT1 NUDT21 PECR CT62 MAGEL2 LOC100507086 TRAPPC2 TMEM215 EPB41L4A TUBGCP6 ACP2 GTF2F1 SPRY4 LOC389765 RARB ZCCHC9 ZNF804A
DUSP3 RAB33B CNTN5 CFAP68 SPNS1 CDC26 UQCRC2 PEX11B GOLT1B CCNT2 GLIPR2 CTNND2 GART FBXO22 TLX2 TSR3 AP4B1 TDP2 MAN2B2 MCPH1 MANBA SIX3 BET1 STXBP4 NR2C2
NAT14 ZNF584 LOC284023 LOC100289341 PIAS3 ZC3H12C TIMM17A MIR3153 STXBP1 SDHD BICRA NAPRT PDGFC DHX57 SPEF2 PSMD5 IST1 SCARNA13 NUP93 WASH2P RAET1G ATM LYSMD3 NACAD SLC39A1
ZNF408 ORC6 DZIP3 GFI1 MOB3C WSCD2 BOK-AS1 TTC29 NDUFB11 MBD4 VPS26C TSC2 RNF144B MIPOL1 ARID3A CBX6 MRPS27 DNAJC17 NKRF LOC100505666 PHACTR3 ADISSP C6orf120 SCG3 PER3
SHH ARL15 TRMO ARHGEF40 TTC27 HSPA6 URB1-DT YIPF1 OXNAD1 AIP LOC100506930 LOC100131289 TMEM255B ZFYVE9 LOC100616668 ZNF561 PPP6R1 TAF6L METTL23 THAP8 UQCRC1 ZNF623 EIF3K KCTD5 ATP2C2
PRRG4 NDOR1 UQCR11 SAMD12 KRABD4 GTPBP10 CDKN2B-AS1 ST7-OT4 RRP36 AGBL4 RPL30 ERCC3 STOML2 GUCY1A2 OPRM1 BCAM MOCS2 MRPS11 SLC24A3 METTL21A ZBED3 RABEP2 LOC100132526 DUS4L LRR1

Gene list: H3K4me3 NT2-D1 hg19
